C-Reactive Protein
Homo sapiens, Harmonizome dataset dbGAP Gene-Trait Associations

disease cluster belonging to disease group immune (Genetic Association Database)

Set type: trait
Association: gene-trait associations curated from genetic association studies
Measurement: genetic association by data aggregation from genome-wide association and other genetic association studies

Genes (88):
APOC1, HNF1A, IL6R, GCKR, CRP, APOE, NLRP3, LEPR, FUT9, TRPV1, WWOX, SNCA, CDH18, CRPP1, HNF4A, RORA, BCL7B, TTC21B, PTPN2, DNAH6, TOMM40, AIG1, GPRC6A, SUSD4, RAB3GAP2,
EPHA4, CNTN4, DCHS2, CACNA2D1, NXPH1, DMD, ERICH3, INPP4B, ANO6, NPAS3, P4HA3, SPPL3, RGS6, DCLK1, MFSD2B, CACNB2, LDLRAD4, LYRM4, JMJD1C, KIAA1217, NOD1, KCNQ3, PARD3B, HMBOX1, HTR4,
EFNA5, TRA, CCL4, FEM1C, GRK3, NKAIN2, SPARC, ANO3, AP3D1, CSMD3, SPMIP7, ASIC2, PTPRN2, DPP10, OR2AI1P, DNER, RNF150, ULK4, TBCA, POU6F2, SNX29, TDRP, TGFBR3, LOXHD1, UHRF2,
ALB, CCM2, KLHDC4, KIF13B, ARL5B, KCNT2, GALC, MGLL, C1orf87, ENTREP1, PRDM10, STX8, TENM1
